Gene set: CEM cell
Species: Homo sapiens
Database: Enrichr library Tissue Protein Expression from ProteomicsDB
Set type: proteins with high abundance in a cell line or tissue by mass spectrometry
Resource: https://www.proteomicsdb.org/

Genes (301):
DBX2, BCL11B, FANK1, KIF26B, N4BP2L2, IL12RB1, HSPBAP1, TSHZ3, ANKRD33, CD96, C9orf152, BTBD8, ST8SIA3, TSSK4, UNC45B, COL9A2, LRIT1, ZNF521, ZRANB1, SAXO6, S100A7P3, CCDC191, KRT27, RAPGEF4, HSPA7,
TEDDM1, CCDC197, SLC30A4, TRAK2, BAHD1, ANKRD12, PRSS21, TMEM270, ABCA11P, CHST7, OR52Z1, ZBTB39, SPRY1, TRPM8, ADAMTS10, PRR14, SORCS1, HELT, ING2, LRRC27, DIPK1A, ZNF304, ETV5, TRERF1, GJB2,
ARMC12, TBL1X, OR52I1, BIRC3, KIFC3, RNF125, CRCT1, NR2E1, CCDC136, PCDH19, FZD8, UCN3, IL26, ALOX15B, CCDC87, CCDC85A, CCR9, MEF2C, RHOH, FSBP, CHI3L2, PCDHA4, TEKT2, LRRC18, HBP1,
DYRK1B, ZAR1L, TDRD6, KLHL28, NR1D2, INS, SIT1, NKX2-5, TRPM1, ZNF10, IFNA14, PCDHA5, PAX6, ABCG8, POFUT3, PHF21B, FABP6, BRMS1L, CALML6, ZNF827, LORICRIN, CAPNS2, SOSTDC1, IL21R, TERB2,
RSAD2, DCLRE1A, ZNF639, MARCHF7, FZD9, TMIGD2, CYP24A1, HDAC11, FSTL4, RSPH14, KRT86, NCKAP5L, BATF3, RGS16, ANKS3, ITK, CENPL, CDYL2, SCN7A, HDAC9, GUCY1A2, RNF215, ALOXE3, SFMBT2, RAD51AP1,
MIER3, SLCO4A1, BARX1, TMEM116, ALPK3, OR1B1, HNRNPCL1, TBC1D10C, GMNN, TRIM37, LACRT, RGS22, ARID5B, OCA2, OR5AC1, STXBP5L, OXER1, ELOVL4, ZRANB3, CLNK, HIPK4, CDH23, BTBD19, TRPA1, IKZF2,
HLA-DQB2, TRBC2, N4BP3, TSSK2, SETD5, PARP3, CD3D, SLC25A53, MEX3C, DPP10, ZNF611, CLVS1, BTN1A1, ABCB4, CECR2, ASB2, RD3, MIER2, GPX5, ZCCHC10, KLHL17, PKD2L1, ZNF430, SETBP1, BMP2,
CYP27B1, ANKRD29, COP1, KCNH4, KMT5C, NKD2, IZUMO3, NPAT, MLC1, TMEM150C, HDAC10, CCDC81, CD226, ZBTB2, KRTAP13-2, LSM11, RNF6, TNFRSF14, LINC00313, ASB14, PCDH15, KLHL18, OR8J3, ENPP3, CACNA1A,
VPREB1, ANXA2P2, MCOLN1, C8orf74, GTSF1, CST11, EGFL6, CENPW, SGSM2, GREB1, ZNF516, IKBKE-AS1, SH3GL2, BHLHE22, TM4SF20, USHBP1, OR2A12, SPMIP2, MUTYH, HHIP, PAQR4, BCORL1, NRIP1, HMGN1, ARHGAP19,
CFAP52, FAM204A, SGPP2, OVCH1, WNK3, SH3GL3, PCDHGA6, SUV39H1, RAB11FIP4, SCGB2A1, BEX4, SLC35E3, JRKL, SKI, ALK, SPIN4, RGL3, UNC79, OR10J4, KIR3DX1, ZNF18, GALR3, ZBTB1, TRIM62, ARHGEF4,
OR14L1, SHOC1, OR2A5, KRTAP3-3, ZNF324, E2F6, TBL1Y, MYB, HDAC8, TMEM200B, BORA, LYPD5, GRIN2A, IL2RG, BAHCC1, SYT8, KCNRG, NACA4P, TTLL11, RHEX, HDIP1, RNF44, PKD1L1, PRRT2, DCHS1,
INSYN2B, PSAPL1, MXI1, NFE2L1, CTSW, SDR9C7, ADAM29, ZNF20, GKAP1, FAM133B, SDR42E2, ZNF296, ZBED4, SLCO6A1, REST, ADGRF3, SMAD7, METTL8, CYB5R5, FICD, IRS4, ABHD12B, RUFY4, ZNF468, TXNDC11,
ASIC5
